# Bone

Organism: Mus musculus
Source: miEAA, Published expressed tissue precursor

microRNAs (198):
mmu-let-7a-1, mmu-let-7a-2, mmu-let-7c-1, mmu-let-7f-2, mmu-let-7g, mmu-mir-101b, mmu-mir-103-1, mmu-mir-103-2, mmu-mir-106b, mmu-mir-107, mmu-mir-10a, mmu-mir-10b, mmu-mir-1198, mmu-mir-122, mmu-mir-125b-2, mmu-mir-128-1, mmu-mir-128-2, mmu-mir-130a, mmu-mir-130b, mmu-mir-132, mmu-mir-139, mmu-mir-141, mmu-mir-142b, mmu-mir-143, mmu-mir-144,
mmu-mir-145a, mmu-mir-146a, mmu-mir-146b, mmu-mir-148a, mmu-mir-148b, mmu-mir-149, mmu-mir-150, mmu-mir-151, mmu-mir-152, mmu-mir-153, mmu-mir-15a, mmu-mir-15b, mmu-mir-16-1, mmu-mir-16-2, mmu-mir-181a-1, mmu-mir-181a-2, mmu-mir-181c, mmu-mir-181d, mmu-mir-182, mmu-mir-183, mmu-mir-184, mmu-mir-185, mmu-mir-186, mmu-mir-188, mmu-mir-18b,
mmu-mir-190a, mmu-mir-190b, mmu-mir-192, mmu-mir-1927, mmu-mir-1933, mmu-mir-1934, mmu-mir-193a, mmu-mir-193b, mmu-mir-194-1, mmu-mir-194-2, mmu-mir-1943, mmu-mir-1947, mmu-mir-1948, mmu-mir-1955, mmu-mir-195a, mmu-mir-1964, mmu-mir-1968, mmu-mir-196a-2, mmu-mir-1981, mmu-mir-1983, mmu-mir-199b, mmu-mir-19b-2, mmu-mir-200a, mmu-mir-200b, mmu-mir-200c,
mmu-mir-203, mmu-mir-204, mmu-mir-208b, mmu-mir-20b, mmu-mir-210, mmu-mir-211, mmu-mir-212, mmu-mir-221, mmu-mir-222, mmu-mir-224, mmu-mir-23a, mmu-mir-23b, mmu-mir-26a-1, mmu-mir-26a-2, mmu-mir-26b, mmu-mir-27a, mmu-mir-28a, mmu-mir-296, mmu-mir-298, mmu-mir-29a, mmu-mir-29b-1, mmu-mir-300, mmu-mir-301a, mmu-mir-301b, mmu-mir-3058,
mmu-mir-3060, mmu-mir-3066, mmu-mir-3076, mmu-mir-30a, mmu-mir-30b, mmu-mir-30c-1, mmu-mir-31, mmu-mir-32, mmu-mir-320, mmu-mir-322, mmu-mir-326, mmu-mir-328, mmu-mir-33, mmu-mir-335, mmu-mir-339, mmu-mir-340, mmu-mir-342, mmu-mir-345, mmu-mir-3473d, mmu-mir-34a, mmu-mir-34c, mmu-mir-350, mmu-mir-351, mmu-mir-361, mmu-mir-362,
mmu-mir-363, mmu-mir-375, mmu-mir-379, mmu-mir-381, mmu-mir-411, mmu-mir-421, mmu-mir-423, mmu-mir-449a, mmu-mir-449c, mmu-mir-450b, mmu-mir-455, mmu-mir-467c, mmu-mir-467d, mmu-mir-467e, mmu-mir-484, mmu-mir-500, mmu-mir-501, mmu-mir-503, mmu-mir-505, mmu-mir-5099, mmu-mir-5100, mmu-mir-5107, mmu-mir-511, mmu-mir-5120, mmu-mir-5129,
mmu-mir-532, mmu-mir-541, mmu-mir-542, mmu-mir-574, mmu-mir-582, mmu-mir-598, mmu-mir-615, mmu-mir-6236, mmu-mir-6240, mmu-mir-6418, mmu-mir-652, mmu-mir-653, mmu-mir-6538, mmu-mir-6539, mmu-mir-669c, mmu-mir-669o, mmu-mir-674, mmu-mir-676, mmu-mir-6899, mmu-mir-6911, mmu-mir-6944, mmu-mir-6960, mmu-mir-6988, mmu-mir-6989, mmu-mir-700,
mmu-mir-7012, mmu-mir-7015, mmu-mir-702, mmu-mir-7043, mmu-mir-7052, mmu-mir-7054, mmu-mir-7059, mmu-mir-708, mmu-mir-744, mmu-mir-7683, mmu-mir-7687, mmu-mir-7688, mmu-mir-7a-1, mmu-mir-8103, mmu-mir-872, mmu-mir-874, mmu-mir-877, mmu-mir-879, mmu-mir-92a-2, mmu-mir-92b, mmu-mir-98, mmu-mir-99a, mmu-mir-99b
